NEUROD4 (Homo sapiens): relations recorded in MSigDB transcription factor motif sets

NEUROD4 has its expression controlled by FOXQ1; HNF1A; HOXA9; LEF1; MAZ; MEIS1; NR3C1; PITX2; TCF4.